Organism: Homo sapiens
Source: miEAA, miRTarBase mature

microRNAs (20):
- hsa-miR-6765-5p
- hsa-miR-103a-3p
- hsa-miR-4658
- hsa-miR-4793-3p
- hsa-miR-335-5p
- hsa-miR-6867-5p
- hsa-let-7b-5p
- hsa-miR-21-5p
- hsa-miR-574-5p
- hsa-miR-1827
- hsa-miR-107
- hsa-miR-4310
- hsa-miR-1304-5p
- hsa-miR-6790-5p
- hsa-miR-3130-3p
- hsa-miR-7157-5p
- hsa-miR-210-3p
- hsa-miR-140-5p
- hsa-miR-6818-5p
- hsa-miR-3659

microRNA set: FGFRL1
